Antigen processing: Ub, ATP-independent proteasomal degradation
Rattus norvegicus, Reactome, Enrichment Map gene sets

Identifier: 10187225
Note: members projected from human orthologs

Genes (20):
- Psmb9 (proteasome 20S subunit beta 9)
- Psmb5 (proteasome 20S subunit beta 5)
- Psmb10 (proteasome 20S subunit beta 10)
- Psme2 (proteasome activator subunit 2)
- Psmb1 (proteasome 20S subunit beta 1)
- Psma4 (proteasome 20S subunit alpha 4)
- Psmb6 (proteasome 20S subunit beta 6)
- Psma7 (proteasome 20S subunit alpha 7)
- Psmb4 (proteasome 20S subunit beta 4)
- Psme1 (proteasome activator subunit 1)
- Psmb8 (proteasome 20S subunit beta 8)
- Psma3 (proteasome 20S subunit alpha 3)
- Psmb7 (proteasome 20S subunit beta 7)
- Psmb2 (proteasome 20S subunit beta 2)
- Psma5 (proteasome 20S subunit alpha 5)
- Psmb6l1 (proteasome 20S subunit beta 6 like 1)
- Psma1 (proteasome 20S subunit alpha 1)
- Psma6 (proteasome 20S subunit alpha 6)
- Psma2 (proteasome 20S subunit alpha 2)
- Psmb3 (proteasome 20S subunit beta 3)
